Organism: Rattus norvegicus
Source: miEAA, GO Annotations indirect mature

microRNAs (1):
rno-miR-130b-3p

microRNA set: protein K63-linked deubiquitination (GO:0070536)
